Gene set: Necrosis Of Pancreas
Species: Homo sapiens
Database: Harmonizome dataset DisGeNET Gene-Disease Associations
Link: https://www.disgenet.org/browser/0/1/0/C0267953
Set type: disease
Association: gene-disease associations curated from genetic association studies
Measurement: genetic association by data aggregation from genome-wide association and other genetic association studies

Genes (15):
APOC3, BTBD8, CCL2, CRP, CXCL16, FABP2, GPIHBP1, IL21, IL6, JAK2, MDK, PROCR, SELE, TLR4, TNF
